ESM1 (Homo sapiens): relations recorded in curated interaction databases

ESM1 interacts with ADAM12 (IntAct/BioGRID) [PMID 32296183]; ANKS1A (BioGRID) [PMID 32296183]; AQP1 (IntAct/BioGRID) [PMID 32296183]; BANP (IntAct/BioGRID) [PMID 32296183]; FAM124B (IntAct/BioGRID) [PMID 32296183]; FRS3 (IntAct/BioGRID) [PMID 32296183]; HDAC7 (IntAct/BioGRID) [PMID 32296183]; HOXA1 (IntAct/BioGRID) [PMID 32296183]; ITGAL (BioGRID) [PMID 11544294]; ITGB2 (HPRD) [PMID 11544294]; KIF1B (IntAct) [PMID 32814053]; MEOX2 (BioGRID) [PMID 32296183]; NRF1 (IntAct/BioGRID) [PMID 32296183]; NUFIP2 (IntAct/BioGRID) [PMID 32296183]; PRKAB2 (IntAct/BioGRID) [PMID 32296183]; RNF11 (IntAct) [PMID 32814053]; VGLL3 (IntAct/BioGRID) [PMID 32296183]; WFS1 (IntAct) [PMID 32814053]; YY1 (IntAct/BioGRID) [PMID 32296183].